# procollagen-proline 4-dioxygenase activity

Organism: Arabidopsis thaliana
Source: Gene Ontology annotations
Aspect: molecular function
Evidence codes: IDA direct assay; IEA electronic annotation; ISS sequence or structural similarity

Catalysis of the reaction: procollagen L-proline + 2-oxoglutarate + O2 = procollagen trans-4-hydroxy-L-proline + succinate + CO2.

Genes annotated directly (2):
- AT-P4H-1 (P4H isoform 1): enables, IDA PMID:11976332; IEA
- P4H2 (P4H isoform 2): enables, IDA PMID:15528200; IEA

Genes annotated directly: enables, IEA; ISS (11):
- AT4G35810 (2-oxoglutarate (2OG) and Fe(II)-dependent oxygenase superfamily protein)
- AT5G66060 (2-oxoglutarate (2OG) and Fe(II)-dependent oxygenase superfamily protein)
- AT4G35820 (2-oxoglutarate (2OG) and Fe(II)-dependent oxygenase superfamily protein)
- AT1G20270 (2-oxoglutarate (2OG) and Fe(II)-dependent oxygenase superfamily protein)
- AT5G18900 (2-oxoglutarate (2OG) and Fe(II)-dependent oxygenase superfamily protein)
- P4H5 (2-oxoglutarate (2OG) and Fe(II)-dependent oxygenase superfamily protein)
- P4H13 (2-oxoglutarate (2OG) and Fe(II)-dependent oxygenase superfamily protein)
- AT3G28480 (Oxoglutarate/iron-dependent oxygenase)
- AT3G28490 (Oxoglutarate/iron-dependent oxygenase)
- AT4G25600 (Oxoglutarate/iron-dependent oxygenase)
- AT4G33910 (2-oxoglutarate (2OG) and Fe(II)-dependent oxygenase superfamily protein)

Identifier: GO:0004656
Synonyms: procollagen-proline,2-oxoglutarate-4-dioxygenase activity
Parent terms: is a procollagen-proline dioxygenase activity; is a peptidyl-proline 4-dioxygenase activity
